# Mesodermal Commitment Pathway Homo sapiens WP2857

Organism: Homo sapiens
Source: Enrichr library WikiPathways 2016
Set type: genes taking part in a curated pathway
Resource: http://www.wikipathways.org/index.php/Download_Pathways

Genes (75):
ACVR1, ACVR2A, ACVR2B, AMH, AXIN1, AXIN2, BMP4, BMP7, BMPR1A, BMPR2, CHRD, DKK1, DLL1, EOMES, EPB41L5, EXT1, EXT2, FGF8, FGFR1, FOXC1, FOXC2, FOXH1, FZD4, FZD5, FZD8,
GDF3, HAND1, HES7, HMGA2, HTT, INHBA, JAK2, KDM6A, KLF4, LATS1, LEF1, LEFTY1, LEFTY2, LOC101929777, MACF1, MIR125B1, MIR141, MIR302C, MIR372, MIR373, MIXL1, NANOG, NFE2L2, NODAL, NOG,
POU5F1, PPP2CA, PRKACA, PRKAR1A, RPL38, SETD2, SMAD1, SMAD2, SMAD3, SMAD4, SMAD6, SNAI1, SOX17, SOX2, SRF, TBX1, TBX3, TBX6, TCF7L1, TEAD1, TEAD2, TWSG1, WNT3, WNT3A, YAP1
